BL5978 (ZFP106)
Homo sapiens, Harmonizome dataset NURSA Protein Complexes

Set type: protein complex
Association: protein-protein complex associations by identification of protein in complex recovered using IP-MS
Measurement: protein complex by immuno-precipitation followed by mass spectrometry

Genes (23):
TUBA3E, TUBA1C, TUBB2A, HSPA8, CA9, TUBB, DDHD2, CIZ1, HNRNPU, TOP2A, RPS4X, DOCK5, ACTG2, RPS3, BYSL, RRP12, ADAMTS10, EEF1G, NUMA1, TUBB4B, GTF2IRD2B, HNRNPA0, TUBB6
